Organism: Homo sapiens
Source: miEAA, miRBase Seed family mature

microRNAs (1):
hsa-miR-1283

microRNA set: CUACAAA
